tyrosinase activity
Gallus gallus, Gene Ontology annotations

Catalysis of the reaction: L-tyrosine + O2 = L-DOPAquinone + H2O. This reaction can use both monophenols (such as tyrosine) and catechols (o-diphenols) as substrates.

Identifier: GO:0004503
Synonyms: L-tyrosine monooxygenase activity; monophenol monooxygenase activity; monophenol oxygenase
Parent terms: is a oxidoreductase activity, acting on paired donors, with incorporation or reduction of molecular oxygen, another compound as one donor, and incorporation of one atom of oxygen
Aspect: molecular function
Evidence codes: IBA biological aspect of ancestor; IEA electronic annotation; ISS sequence or structural similarity

Genes annotated directly (2):
- TYR (tyrosinase): enables, IEA; ISS; IBA
- TYRP1 (tyrosinase related protein 1): enables, IBA; IEA
